# mitophagy

Organism: Xenopus laevis
Source: Gene Ontology annotations
Aspect: biological process
Evidence codes: IEA electronic annotation; ISS sequence or structural similarity

The selective autophagy process in which a mitochondrion is degraded by macroautophagy.

Genes annotated directly (2):
- atg4d.L (autophagy related 4D, cysteine peptidase L homeolog): acts upstream of or within, ISS
- atg4b.L (autophagy related 4B, cysteine peptidase L homeolog): acts upstream of or within, ISS

Genes annotated directly: acts upstream of or within, IEA (7):
nipsnap1.L, nipsnap1.S, nipsnap2.L, nipsnap2.S, nipsnap3a.L, nipsnap3a.S, rimoc1.L

Identifier: GO:0000423
Synonyms: macromitophagy
Parent terms: is a autophagy of mitochondrion; is a macroautophagy
